Organism: Arabidopsis thaliana
Source: Gene Ontology annotations
Aspect: biological process
Evidence codes: IBA biological aspect of ancestor; IDA direct assay; IMP mutant phenotype

Genes annotated directly (10):
- AAE15 (acyl-activating enzyme 15): acts upstream of or within, IDA PMID:16262711
- ACC1 (acetyl-CoA carboxylase 1): acts upstream of or within, IMP PMID:12943542
- HOS3-1 (GNS1/SUR4 membrane protein family): involved in, IDA PMID:19529829
- KCS1 (3-ketoacyl-CoA synthase 1): acts upstream of or within, IDA PMID:10074711
- KCS13 (3-ketoacyl-CoA synthase 13): acts upstream of or within, IDA PMID:10074711
- KCS14 (3-ketoacyl-CoA synthase 14): acts upstream of or within, IDA PMID:10074711
- KCS16 (3-ketoacyl-CoA synthase 16): acts upstream of or within, IMP PMID:7734965 | involved in, IBA
- KCS17 (3-ketoacyl-CoA synthase 17): acts upstream of or within, IMP PMID:7734965
- KCS18 (3-ketoacyl-CoA synthase 18): acts upstream of or within, IMP PMID:7734965
- KCS8 (3-ketoacyl-CoA synthase 8): acts upstream of or within, IMP PMID:7734965 | involved in, IBA

Genes annotated directly: involved in, IBA (6):
KCS10, AT1G24360, KAS III, PAS2, MOD1, KCS15

Further genes annotated to more specific terms (3):
AT3G06460, AT1G75000, AT3G06470

GO term: fatty acid elongation
The elongation of a fatty acid chain by the sequential addition of two-carbon units.
Identifier: GO:0030497
Parent terms: is a fatty acid biosynthetic process
Child terms with annotated genes: fatty acid elongation, saturated fatty acid (4); fatty acid elongation, unsaturated fatty acid (4)
